microRNA set: PPP1R14A
Species: Homo sapiens
Database: miEAA, miRTarBase mature

microRNAs (10):
hsa-miR-320a-3p hsa-miR-6885-5p hsa-miR-4763-3p hsa-miR-1228-5p hsa-miR-6721-5p hsa-miR-328-5p hsa-miR-1207-5p hsa-miR-6784-5p hsa-miR-4467 hsa-miR-486-3p
